Organism: Rattus norvegicus
Source: miRDB v6.0
Method: targets predicted by MirTarget, scored from 50 to 100; a score above 80 is most likely real

Predicted targets, score 80 to 90 (1):
Ttc7b

Predicted targets, score 90 to 100 (1):
Vsig1

microRNA: rno-miR-181c-3p
